Organism: Homo sapiens
Source: Enrichr library Rummagene transcription factors
Set type: gene sets mined from supplementary tables of open-access papers
Resource: https://rummagene.com/

Genes (56):
ZNF394, ZNF397, ZNF732, ZNF726, ZNF880, ZNF462, ZNF117, ZNF454, ZNF423, ZNF398, ZNF490, ZNF526, ZNF449, ZNF438, ZNF512, ZNF395, ZNF426, ZNF506, ZNF595, ZNF451, ZSCAN25, ZNF90, ZNF45, ZNF493, ZNF488,
ZNF679, ZNF735, ZNF420, ZNF728, ZNF136, ZNF708, ZNF410, ZNF467, ZNF722, ZNF521, ZNF512B, ZSCAN30, ZNF333, ZNF524, ZNF407, ZNF600, ZNF513, ZNF385A, ZNF718, ZNF414, ZNF446, ZNF385B, ZNF486, ZNF516, ZNF507,
ZNF48, ZNF716, ZNF511, ZNF436, ZNF445, ZNF496

Gene set: PMC3930188-813067.f1.pdf-159-ZNF384 ZNF384
Study: PMC3930188
